Phenotype: increased heart rate variability
Species: Mus musculus
Database: Mouse Genome Informatics, Mammalian Phenotype annotations of single-gene genotypes
Description: increased variation of beat-to-beat intervals of the heart that occurs in conjunction with the respiratory cycle
Identifier: MP:0003928
Synonyms: increased heart rate variation; increased HRV; increased respiratory sinus arrhythmia
Parent terms: is a abnormal sinus arrhythmia

Genes whose perturbation gives this phenotype (37):
- Hcn1 (hyperpolarization activated cyclic nucleotide gated potassium channel 1): Hcn1<tm2Kndl>/Hcn1<tm2Kndl> PMID:24218458
- Srsf11 (serine and arginine-rich splicing factor 11): Srsf11<tm1b(EUCOMM)Wtsi>/Srsf11<+>
- Scarb2 (scavenger receptor class B, member 2): Scarb2<em2(IMPC)Tcp>/Scarb2<em2(IMPC)Tcp>
- Gbp2 (guanylate binding protein 2): Gbp2<tm1b(KOMP)Wtsi>/Gbp2<tm1b(KOMP)Wtsi>
- Bkgd (beta-keto-L-gulonate decarboxylase): 4931406C07Rik<tm1b(EUCOMM)Wtsi>/4931406C07Rik<tm1b(EUCOMM)Wtsi>
- Pigo (phosphatidylinositol glycan anchor biosynthesis, class O): Pigo<tm1b(EUCOMM)Wtsi>/Pigo<+>
- Pcyox1l (prenylcysteine oxidase 1 like): Pcyox1l<em1(IMPC)J>/Pcyox1l<em1(IMPC)J>
- Atn1 (atrophin 1): Atn1<tm1b(EUCOMM)Wtsi>/Atn1<tm1b(EUCOMM)Wtsi>
- Calhm6 (calcium homeostasis modulator family member 6): Calhm6<tm2b(EUCOMM)Wtsi>/Calhm6<tm2b(EUCOMM)Wtsi>
- Gatm (glycine amidinotransferase (L-arginine:glycine amidinotransferase)): Gatm<tm1b(KOMP)Wtsi>/Gatm<tm1b(KOMP)Wtsi>
- Calm1 (calmodulin 1): Calm1<em1Allg>/Calm1<+> PMID:37589122
- Bicdl1 (BICD family like cargo adaptor 1): Bicdl1<tm2b(EUCOMM)Wtsi>/Bicdl1<+>
- Tbx3 (T-box 3): Tbx3<tm2.1Moon>/Tbx3<tm2.1Moon> PMID:22203979
- Pou2af3 (POU class 2 homeobox associating factor 3): Pou2af3<tm1b(NCOM)Mfgc>/Pou2af3<tm1b(NCOM)Mfgc>
- Avpi1 (arginine vasopressin-induced 1): Avpi1<tm1b(EUCOMM)Hmgu>/Avpi1<tm1b(EUCOMM)Hmgu>
- Cacna1d (calcium channel, voltage-dependent, L type, alpha 1D subunit): Cacna1d<tm1Jst>/Cacna1d<tm1Jst> PMID:26831068
- Smo (smoothened, frizzled class receptor): Smo<tm1b(KOMP)Wtsi>/Smo<+>
- Pla2g10 (phospholipase A2, group X): Pla2g10<tm1b(EUCOMM)Hmgu>/Pla2g10<tm1b(EUCOMM)Hmgu>
- Atp6v1d (ATPase, H+ transporting, lysosomal V1 subunit D): Atp6v1d<tm1b(EUCOMM)Hmgu>/Atp6v1d<+>
- Ighmbp2 (immunoglobulin mu DNA binding protein 2): Ighmbp2<nmd-2J>/Ighmbp2<nmd-2J> PMID:15069027
- Paox (polyamine oxidase (exo-N4-amino)): Paox<tm1.1(KOMP)Wtsi>/Paox<tm1.1(KOMP)Wtsi>
- Ndufa8 (NADH:ubiquinone oxidoreductase subunit A8): Ndufa8<tm1b(EUCOMM)Hmgu>/Ndufa8<+>
- Hipk3 (homeodomain interacting protein kinase 3): Hipk3<tm1b(EUCOMM)Hmgu>/Hipk3<tm1b(EUCOMM)Hmgu>
- Csnk1g2 (casein kinase 1, gamma 2): Csnk1g2<tm1b(EUCOMM)Wtsi>/Csnk1g2<tm1b(EUCOMM)Wtsi>
- Tmtc3 (transmembrane and tetratricopeptide repeat containing 3): Tmtc3<tm1b(EUCOMM)Wtsi>/Tmtc3<+>
- Ank2 (ankyrin 2, brain): Ank2<tm1Bnt>/Ank2<+> PMID:20525877
- Rxfp2 (relaxin/insulin-like family peptide receptor 2): Rxfp2<tm1b(EUCOMM)Wtsi>/Rxfp2<tm1b(EUCOMM)Wtsi>
- Akap10 (A kinase anchor protein 10): Akap10<Gt(RRC139)Byg>/Akap10<Gt(RRC139)Byg> PMID:17485678
- Lsm1 (LSM1 homolog, mRNA degradation associated): Lsm1<tm1b(EUCOMM)Hmgu>/Lsm1<+>; Lsm1<tm1b(EUCOMM)Hmgu>/Lsm1<tm1b(EUCOMM)Hmgu>
- Mecp2 (methyl CpG binding protein 2): Mecp2<tm1.1Bird>/Y PMID:28159985; Mecp2<tm1.1Bird>/Mecp2<+> PMID:28159985; Mecp2<tm2Bird>/Y PMID:28159985
- Chst5 (carbohydrate sulfotransferase 5): Chst5<tm1b(EUCOMM)Wtsi>/Chst5<+>
- Bach1 (BTB and CNC homology 1, basic leucine zipper transcription factor 1): Bach1<tm1.1(KOMP)Vlcg>/Bach1<+>
- Galk2 (galactokinase 2): Galk2<tm1b(EUCOMM)Hmgu>/Galk2<tm1b(EUCOMM)Hmgu>
- Psph (phosphoserine phosphatase): Psph<tm1.1(KOMP)Vlcg>/Psph<+>
- Elmod1 (ELMO/CED-12 domain containing 1): Elmod1<tm1b(EUCOMM)Hmgu>/Elmod1<tm1b(EUCOMM)Hmgu>
- Syn3 (synapsin III): Syn3<tm1.1(KOMP)Vlcg>/Syn3<tm1.1(KOMP)Vlcg>
- Decr2 (2-4-dienoyl-Coenzyme A reductase 2, peroxisomal): Decr2<tm1b(EUCOMM)Wtsi>/Decr2<tm1b(EUCOMM)Wtsi>
